# post-embryonic animal organ development (GO:0048569)

Organism: Drosophila melanogaster
Source: FlyEnrichr library GO Biological Process 2018
Set type: genes annotated to a Gene Ontology biological process

Genes (45):
- akirin (akirin)
- Alh (Alhambra)
- ap (apterous)
- ast (asteroid)
- CG5800 (uncharacterized protein)
- chn (charlatan)
- crp (cropped)
- EloB (Elongin B)
- eya (eyes absent)
- Gug (Grunge)
- Gyc76C (Guanylyl cyclase at 76C)
- Hand (hand)
- htl (heartless)
- Kdm2 (Lysine demethylase 2)
- Kdm5 (Lysine demethylase 5)
- kirre (kin of irre)
- klar (klarsicht)
- kn (knot)
- lms (lateral muscles scarcer)
- loh (lonely heart)
- lola (longitudinals lacking)
- mbc (myoblast city)
- Msp300 (Muscle-specific protein 300 kDa)
- mys (myospheroid)
- nau (nautilus)
- nom (numerous disordered muscles)
- nsl1 (non-specific lethal 1)
- Pkg21D (Protein kinase, cGMP-dependent at 21D)
- pll (pelle)
- Poxm (Pox meso)
- prc (pericardin)
- pyr (pyramus)
- rhea (rhea)
- scb (scab)
- Sin3A (Sin3A)
- skd (skuld)
- sns (sticks and stones)
- SPARC (Secreted protein, acidic, cysteine-rich)
- spz (spatzle)
- Stat92E (Signal-transducer and activator of transcription protein at 92E)
- ths (thisbe)
- Tl (Toll)
- Torsin (torsin)
- tub (tube)
- wg (wingless)
